Relations of Homo sapiens GNAI1 in MSigDB transcription factor motif sets, through Pathway Commons

GNAI1 has its expression controlled by AR; ATP12A; BACH1; HOXA5; JUN; NFE2L1; PDX1.